Organism: Pseudomonas aeruginosa PAO1
Source: Gene Ontology annotations
Aspect: biological process
Evidence codes: IBA biological aspect of ancestor; IEA electronic annotation; IMP mutant phenotype

Genes annotated directly (5):
- cysD: involved in, IEA; IBA
- PA0846: involved in, IEA; IBA
- cysN: involved in, IEA
- cysC (adenylyl-sulfate kinase): involved in, IEA
- cysH (phosphoadenosine phosphosulfate reductase): involved in, IMP PMID:10613872; IBA; IEA

Genes annotated directly: involved in, IBA (4):
cysI, cysQ, PA2906, PA4130

GO term: sulfate assimilation
The pathways by which inorganic sulfate is processed and incorporated into sulfated compounds.
Identifier: GO:0000103
Synonyms: sulphate assimilation
Parent terms: is a sulfur compound metabolic process
